Organism: Rattus norvegicus
Source: Rat Genome Database disease ontology annotations
Evidence codes: ISO sequence orthology

Genes annotated directly (1):
- Bag3 (BAG cochaperone 3): ISO from ClinVar; ISO from OMIM

Disease: autosomal dominant distal hereditary motor neuronopathy 15
An autosomal dominant distal hereditary motor neuronopathy that is characterized by adult onset of slowly progressive distal weakness and atrophy of the lower limbs associated with absent reflexes and that has material basis in heterozygous mutation in the BAG3 gene on chromosome 10q26.
Identifier: DOID:0051042
Synonyms: HMND15; NEUROPATHY, DISTAL HEREDITARY MOTOR, AUTOSOMAL DOMINANT 15
Parent terms: is a autosomal dominant distal hereditary motor neuronopathy
